# Regulatory T(Treg) cell, Pancreas, Spontaneous murine pancreatic tumor

Organism: Mus musculus
Source: CellMarker 2.0
Tissue: Pancreas
Condition: Spontaneous murine pancreatic tumor

Marker genes (1):
- Foxp3 (forkhead box P3): experiment (PMID 35216965)

Cell Ontology: CL:0000815
Papers: Stromal HIF2 Regulates Immune Suppression in the Pancreatic Cancer Microenvironment. Gastroenterology 2022 (PMID 35216965)
